Set: suprabasal
Species: Homo sapiens
Database: Harmonizome dataset GeneRIF Biological Term Annotations
Set type: biological term
Association: gene-biological term associations from literature-supported statements describing functions of genes
Measurement: association by literature curation

Genes (32):
ALB ATP2C1 BMI1 CALML3 CCND1 CFLAR CRABP1 DSG1 EGFR EP300 FOS HNF1A IFI16 IVL JUN KRT10 LAMP3 MAPK1 MAPK13 MKI67 NRP1 PCBD1 PKP1 RELA SDC1
TP53 TP63 TTR UTF1 VEGFA YY1 ZNF750
